TOR3A
Homo sapiens, Enrichr library BioPlex 2017

Set type: proteins that physically interact with the named protein or belong to its complex
Resource: http://bioplex.hms.harvard.edu/

Genes (14):
- ARSG (arylsulfatase G)
- CANX (calnexin)
- LYPD4 (LY6/PLAUR domain containing 4)
- ADAM33 (ADAM metallopeptidase domain 33)
- CHST8 (carbohydrate sulfotransferase 8)
- WNT16 (Wnt family member 16)
- HSPA5 (heat shock protein family A (Hsp70) member 5)
- PRG2 (proteoglycan 2, pro eosinophil major basic protein)
- TMPRSS3 (transmembrane serine protease 3)
- TAFAZZIN (tafazzin, phospholipid-lysophospholipid transacylase)
- OMA1 (OMA1 zinc metallopeptidase)
- F9 (coagulation factor IX)
- DNASE2B (deoxyribonuclease 2 beta)
- SUSD4 (sushi domain containing 4)
